Compound: 7H-Pyrrolo[3,2-f]quinazoline-1,3-diamine
Species: Homo sapiens
Database: DSigDB
Evidence: PubChem bioassay activity

Targets (11):
- KLK7 (kallikrein related peptidase 7)
- MDM4 (MDM4 regulator of p53)
- MDM2 (MDM2 proto-oncogene)
- RAD54L (RAD54 like): AC50_uM 38.56 uM
- RAD52 (RAD52 DNA repair protein): AC50_uM 11.97 uM
- DRD2 (dopamine receptor D2)
- HTR5A (5-hydroxytryptamine receptor 5A)
- JAK2 (Janus kinase 2)
- TNFRSF10B (TNF receptor superfamily member 10b)
- IDH1 (isocitrate dehydrogenase (NADP(+)) 1): Potency 5.8048 uM
- TDP1 (tyrosyl-DNA phosphodiesterase 1): Potency 1.0323 uM; Potency 1.8356 uM
